Organism: Xenopus tropicalis
Source: Gene Ontology annotations
Aspect: biological process
Evidence codes: IBA biological aspect of ancestor

Genes annotated directly (1):
- rbp4: involved in, IBA

GO term: retinol transport
The directed movement of retinol into, out of or within a cell, or between cells, by means of some agent such as a transporter or pore. Retinol is vitamin A1, 2,6,6-trimethyl-1-(9'-hydroxy-3',7'-dimethylnona-1',3',5',7'-tetraenyl)cyclohex-1-ene, one of the three components that makes up vitamin A.
Identifier: GO:0034633
Synonyms: vitamin A1 transport
Parent terms: is a organic hydroxy compound transport; is a terpenoid transport
